Gene list: P granule (GO:0043186)
Species: Drosophila melanogaster
Database: FlyEnrichr library GO Cellular Component 2018
Set type: genes annotated to a Gene Ontology cellular component

Genes (38):
AGO3 armi aub bel bru1 CG11263 CG6701 DCP1 eIF4A Fmr1 Fs(2)Ket Helz Hrb27C krimp mael me31B Mov10 osk papi pgc poe PyK qin shu SNRPG
spn-E squ tapas tej TER94 Tm1 tral tud vas vls vret Yp3 zuc
